Organism: Rattus norvegicus
Source: miEAA, GO Annotations indirect mature

microRNAs (1):
rno-miR-378a-3p

microRNA set: mannose-1-phosphate guanylyltransferase (GTP) activity (GO:0004475)
